circ-BANP
Homo sapiens, miEAA, NPInter mature

microRNAs (2):
- hsa-miR-143-3p
- hsa-miR-503-3p
